# PMC6548759 F3

Organism: Homo sapiens
Source: Enrichr library PFOCR Pathways 2023
Set type: genes read from a pathway figure of a published paper
Resource: https://pfocr.wikipathways.org/

Genes (15):
BAMBI, BMPR2, E2F4, FST, IFNG, LTBP1, NODAL, PITX2, SMAD2, SMAD3, SMAD4, SMAD6, SMAD7, SP1, TGFBR1

Study: PMC6548759
